Organism: Sus scrofa
Source: Gene Ontology annotations
Aspect: cellular component
Evidence codes: IBA biological aspect of ancestor

Genes annotated directly (2):
- CTU1 (cytosolic thiouridylase subunit 1): part of, IBA
- LOC100516084: part of, IBA

GO term: cytosolic tRNA wobble base thiouridylase complex
A complex of two proteins involved in the thiolation of uridine 34 (U34) of tRNAs decoding two-family box triplets.
Identifier: GO:0002144
Parent terms: is a intracellular protein-containing complex; is a sulfurtransferase complex
